Set: 16912175-SuppTable3a
Species: Homo sapiens
Database: Harmonizome dataset GeneSigDB Published Gene Signatures
Study: PMID:16912175
Link: http://genesigdb.org/genesigdb/signaturedetail.jsp?signatureId=16912175-SuppTable3a
Set type: PubMedID
Association: gene-PubMedID associations by PubMedID of publication reporting gene signature
Measurement: association by data aggregation

Genes (293):
ADAMTS2, SLC25A40, ZNF260, TFEC, NPNT, CENPE, ZNF267, ATAD2, PGAP1, VANGL2, SRSF3, FN1, NUSAP1, ROBO1, RFC3, TMEM38B, HAUS6, PRC1, NDC80, ZBTB35, CDH11, KIF15, OSBPL1A, TIGAR, LAMC1,
KITLG, PM20D2, FMNL2, NEDD1, FCGR3B, ESCO2, COL5A1, MCM4, KNL1, FIGNL1, EFNB2, KIF23, RIF1, PHF20L1, MTR, ID2, AKT3, SULF1, ADH5, ACTA2, HNRNPLL, BRIP1, COL8A1, PIWIL4, COL4A2,
CXCL11, MELK, SOCS5, FANCI, DPYSL2, KLHL5, RAD51AP1, RCN2, UHRF1, PTGS2, CCNA2, RBBP8, FERMT1, ADAM22, RRM1, SOCS1, ATL2, TTF2, GOLGA1, SOX4, CKAP4, NCAPG, STAR, NID1, TMEM200A,
SLC39A14, DNA2, TOP2A, SGO2, IFNG, ITGAV, TMPO, POSTN, GLS, BUB1B, PMAIP1, DOCK4, NBN, FGF2, IPO5, ANKRD22, TFRC, ARNT2, COL15A1, GZMA, ZNF286A, NAP1L1, COL1A2, DOCK7, IDH1,
ADAM23, CCL2, DTL, HOXC6, DLEU2, CDCA7, KCNMA1, LAMB1, MANEA, RAP2B, ANKRD46, SRSF10, GART, PAPSS2, COL3A1, TYMS, HERC2P9, SLC44A1, TNFAIP6, DRAM1, WDR91, ERO1B, CXCL10, CEP135, CHEK1,
HIVEP1, ECT2, FAS, EZH2, POLE2, U2SURP, ZNF180, IFIH1, MAD2L1, IQGAP3, WDHD1, CCNE2, DSCC1, ERI1, SMC1A, FCGR1A, TDG, DPY19L1, NUP58, FANCL, MBTD1, ZGRF1, APOC1, QDPR, GJA1,
COL4A1, HNRNPA2B1, COL1A1, PRNP, SOCS2, CD274, DBF4, CD14, PBK, RAN, RBBP9, GORAB, RBFOX2, PRKDC, TWSG1, CCNF, TTK, MTF2, INHBA, EMILIN2, FASTKD1, CALD1, PATL1, GZMB, NPL,
ACER3, G3BP1, OTUD6B, NFE2L3, ZBED3, RRM2, NFKBIA, VCAN, ASCC3, RACGAP1, SMC4, GALNT11, CDK1, UNG, PARPBP, RCN1, GNLY, C6orf141, CAPRIN1, SPARC, MASTL, ANGPT2, VASH2, PKP4, MCMBP,
XAF1, PMS1, NDE1, FLVCR1, CSAG2, GATA6, HAVCR2, SCML1, BST2, SUMF2, TM7SF3, KIF11, SYNPO2, EIF5A2, CENPU, RASSF4, TNFRSF9, CASK, FZD7, PCLAF, GAD1, ASAP1, FKBP5, SFXN1, XPO1,
NDC1, E2F3, CEP55, THY1, NEMP1, CXCL9, AGO2, FBN1, QSER1, COL5A2, HELLS, DEPDC1B, MINPP1, ZNRF3, PLA2G7, NFYB, HMGB2, NUF2, TNFRSF10B, DDX60, POGLUT1, ERAP1, STAT1, ZWINT, VEZT,
IKBIP, ANKRD29, CTSC, SSX2IP, COL27A1, CHN1, GBP1, TIA1, GINS1, CENPK, MCM8, RBMX, PLAU, SLC39A6, INPP4A, VRK2, GMNN, FCGR2C, CENPF, ARHGAP8, ATP11C, ZNF367, CLASP1, PCNA, IL15,
ZNF92, CRLF3, DUT, CDC7, CD200, CBX3, CPAP, DIAPH3, B4GALT6, GZMH, ANLN, ZNF195, ERICH1, C11orf96, DLGAP5, IGSF6, CHI3L1, ARL6IP6
